PCDH17 (Homo sapiens): relations recorded in curated interaction databases

PCDH17 interacts with ABI2 (IntAct) [PMID 24439376]; BRK1 (IntAct) [PMID 24439376]; CDC42 (BioGRID) [PMID 31871319]; CYFIP1 (IntAct) [PMID 24439376]; DDX39A (BioGRID) [PMID 32393512]; FCGR1A (IntAct/BioGRID) [PMID 28514442, 33961781]; FCGRT (BioGRID) [PMID 33961781]; FLRT1 (IntAct/BioGRID) [PMID 28514442, 33961781]; HSPD1 (IntAct/BioGRID) [PMID 30021884]; LSMEM2 (BioGRID) [PMID 33961781]; MYB (IntAct) [PMID 20195357]; NCKAP1 (IntAct) [PMID 24439376]; NR1H2 (BioGRID) [PMID 15604093]; PCDH10 (IntAct) [PMID 24439376]; PCDH12 (IntAct/BioGRID) [PMID 28514442, 33961781]; PCDH20 (IntAct/BioGRID) [PMID 28514442, 33961781]; RAC1 (BioGRID) [PMID 31871319]; RAC2 (BioGRID) [PMID 31871319]; RAC3 (BioGRID) [PMID 31871319]; RHOA (BioGRID) [PMID 31871319]; RHOB (BioGRID) [PMID 31871319]; RHOC (BioGRID) [PMID 31871319]; RHOD (BioGRID) [PMID 31871319]; RHOF (BioGRID) [PMID 31871319]; RHOG (BioGRID) [PMID 31871319].
PCDH17 interacts with RHOH (BioGRID) [PMID 31871319]; RHOJ (BioGRID) [PMID 31871319]; RHOQ (BioGRID) [PMID 31871319]; RHOU (BioGRID) [PMID 31871319]; RHOV (BioGRID) [PMID 31871319]; RND2 (BioGRID) [PMID 31871319]; RNF123 (BioGRID) [PMID 29676528]; RYK (BioGRID) [PMID 33961781]; SPSB4 (BioGRID) [PMID 33961781]; TMEM30B (IntAct/BioGRID) [PMID 28514442, 33961781]; TRIM67 (BioGRID) [PMID 36215168]; TSC22D4 (IntAct/BioGRID) [PMID 32296183]; UBQLN4 (IntAct/BioGRID/HPRD) [PMID 16713569]; WASF1 (IntAct) [PMID 24439376]; YAF2 (IntAct/BioGRID) [PMID 32296183]; ZP3 (IntAct/BioGRID) [PMID 19945174].